Organism: Bos taurus
Source: Gene Ontology annotations
Aspect: biological process
Evidence codes: IEA electronic annotation

Genes annotated directly: involved in, IEA (5):
- INPP5F (inositol polyphosphate-5-phosphatase F)
- EPHA4 (EPH receptor A4)
- RTN4RL1 (reticulon 4 receptor like 1)
- PTPRS (protein tyrosine phosphatase receptor type S)
- FIGNL2 (fidgetin like 2)

GO term: negative regulation of axon regeneration
Any process that stops, prevents, or reduces the frequency, rate or extent of axon regeneration.
Identifier: GO:0048681
Synonyms: down regulation of axon regeneration; down-regulation of axon regeneration; downregulation of axon regeneration
Parent terms: is a negative regulation of response to external stimulus; is a regulation of axon regeneration; is a negative regulation of neuron projection regeneration; is a negative regulation of response to wounding
Regulates: negatively regulates axon regeneration
